# Cluster headache

Organism: Homo sapiens
Source: Enrichr library Rare Diseases AutoRIF ARCHS4 Predictions
Set type: genes associated with a disease
Resource: https://amp.pharm.mssm.edu/geneshot/

Genes (200):
A1BG, A1CF, AADAC, ABCB11, ABCB4, ABCC6, ABCG5, ABCG8, ACAA1, ACOT12, ACOX2, ACSL1, ACSM2A, ACSM2B, ACSM5, ADH1A, ADH1B, ADH1C, ADH4, ADH6, AFM, AGT, AGXT, AGXT2, AKR1C4,
ALB, ALDH1L1, ALDH2, ALDH4A1, AMBP, ANG, ANGPTL3, AOX1, APCS, APOA5, APOC1, APOC2, APOC3, APOC4-APOC2, APOF, APOH, ARG1, ARHGEF10L, ASGR2, BAAT, BHMT2, C1orf115, C1R, C1RL, C1S,
C2, C3, C3P1, C4A, C4B, C4BPA, C6, C8A, C8B, C9, CES1, CFB, CFH, CFHR1, CFHR2, CFHR3, CFHR4, CFHR5, CPB2, CPN2, CYP27A1, CYP2A6, CYP2C18, CYP2C8, CYP2C9,
CYP2D6, CYP2E1, CYP4A11, CYP4A22, CYP4F2, CYP4F3, CYP8B1, DPYS, ECHDC2, EHHADH, ENTPD5, EPHX1, F11, F12, F13B, F2, F5, F7, F9, FCN2, FGA, FGB, FGG, FGL1, FMO3,
FMO5, FTCD, G6PC1, GATM, GBP7, GCKR, GJB1, GLYAT, GLYCTK, GYS2, H6PD, HAO1, HAO2, HGD, HGFAC, HNMT, HP, HPD, HPN, HPR, HPX, HRG, HSD17B6, IL13RA1, INHBC,
ITIH1, ITIH3, ITIH4, KNG1, LPA, LRG1, MAOB, MASP2, MAT1A, MBL2, MLXIPL, MST1, MTARC2, MTND4P20, NAT2, NR1H4, NR1I2, NUCB1, ORM1, ORM2, OTC, PAH, PC, PCK1, PLG,
PLGLB2, PON1, PROC, PRODH2, RBP4, RDH16, RGN, RP4-608O15.3, RP5-966M1.6, RXRA, SAA4, SDS, SEC16B, SELENOP, SERPINA1, SERPINA10, SERPINA4, SERPINC1, SERPIND1, SERPINF2, SERPING1, SIRPA, SLC10A1, SLC22A1, SLC22A7,
SLC25A18, SLC25A47, SLC28A1, SLC2A2, SLC38A3, SLC66A2, SLCO1B1, SLCO2B1, TAT, TDO2, TF, TMBIM1, TMEM127, TMEM176A, TMPRSS6, TMT1A, UGT1A1, UGT1A4, UGT2B10, UGT2B4, UGT2B7, UROC1, VNN1, VTN, ZSWIM8
